Transcription factor: ZNF580 (zinc finger protein 580) (part 1 of 3)
Species: Homo sapiens
Database: TFLink, small- and large-scale evidence

Targets (8525):
CREB3L4 MBD2 TMEM106A FANCL LOC102724159 GNA11 YBX1 GLI3 IPMK OTULIN TSR2 TBX3 AGGF1 RNFT1 PITRM1 C1orf185 OFD1 UBC MPND G2E3 TMEM67 NDUFS3 MEF2A RPS6KA3 RHBDF1
MARCHF7 BIN1 CTCF SMIM8 NHLRC4 RPL3 FZD1 FAM43A ATP10D DCAF11 PHF13 SOCS7 GRIPAP1 CWC22 TRNT1 EEIG1 APOBEC3D ALOX5 AJAP1 SPAG16 TTBK2 RGN PIGM POLR1A SF3B6
MLLT3 ARL5B BCLAF1 PPP6R3 KRT10 ZBED4 CIMIP5 ABHD11 NUMA1 LRRC49 EPB41L1 EPHA3 EIF4E2 PCSK9 UBE2K NT5DC2 KCNK1 COG1 TMEM258 PPP5C PIP4K2C RANBP1 CA8 SIN3A RBM28
UPF2 TRIM4 BAX ALDH1L1 PPP6R2 WNT2B PLSCR1 MANBAL BTG2 IP6K1 USP37 SPAG1 PHYHIP GRK4 COA4 CCDC86 GIN1 H1-4 ZCCHC10 ACAP3 NHERF1 GIPC1 TNFSF10 ZCCHC7 FAM186A
BCR MED26 ITGA9 SCAMP4 KMT2C MYO9A TCF25 MAP3K12 TMC7 ZNF584 CCDC159 SLC35F6 GAK DDX5 HECA ZNF419 PROC UNC45A CISD2 CASP9 WWTR1 SPART SCG2 DEF6 STEAP1
MYPOP CDH2 ARHGAP24 TBC1D13 MRPS18B PFKFB4 MRPS27 PPP2R5D POLE3 YEATS2 TRMT61A BORCS7 TDRP PRDM10 SIRPA EFCAB14 NOA1 SPACA5 MTMR4 RSAD1 HNF1A FKBP7 MPHOSPH8 TUFM CPVL
BLOC1S6 RSL24D1 POLR2I SECISBP2 USP40 WDR11 ACSS2 LYST TAS1R1 DNAJC7 COA6 PLEKHA6 NDUFB1 MED4 FAM182B PDCD6 POLE CFAP99 NFKBID SLC50A1 HSBP1 MED24 HS2ST1 WWC2 NSFL1C
PLEKHM3 MTUS1 ADRA2A MAP4 CHERP FBLL1 GXYLT2 TRIM8 NHERF2 FBXO31 MAPK1IP1L FAM107B CDYL PPM1A NR1H2 ITGAL DNAJC25 WDR45B UBE4B HSPE1-MOB4 FYRD1 NECTIN1 CCDC116 RAPGEF4 RSPH3
TMBIM4 ADAM11 ADRA1A NT5M MED13 CYP51A1 WDR26 UMPS PBX3 VRK2 STK25 MYADM IPO11 MYORG KIAA1143 YBX3 ZNF140 INTS6 PARP12 EIF3A ZDHHC20 MOK ZNF396 SMIM12 TSEN2
HAAO PSMG1 CCDC18 TTC38 ISCA1 LDAF1 ATP5MJ LIMS1 ZNF101 TMEM44 LRG1 NDUFS1 STXBP5 FASTKD1 R3HCC1L SUPT6H DLEU1 NAA50 PDE11A CABIN1 HAUS2 RWDD4 ACOT7 SDCBP OBI1
TFB2M MYSM1 NARS1 ATXN7L3B MYNN ESCO2 TMEM38A CYC1 SLC35A1 MRPL39 FAM133B POGZ SELENBP1 RIOK1 ANKEF1 GALNT10 ARHGEF39 WDR38 ZNF614 MLLT6 COPS3 TGFBR1 PPP1R35 POU3F1 SEMA6C
NFIX NSMCE2 SPTAN1 CHKA RBM14 HOXD10 MRPS33 ZNF335 GGA2 HIC2 TRAF7 CFAP65 TENM3 RRP7A USP18 ARMC1 RAB3IP XPNPEP3 PDP1 SLK LZTFL1 NDUFA13 STARD6 TRAF3 OTOP2
YKT6 TCIM GPN1 SCARB2 PITPNC1 DECR2 PPP1R9B DDX27 SPATA7 CGA SERINC4 TXNL4A ZBTB46 THOC1 BRF2 POLDIP2 UBR5 LIAS FBL CDK13 ZNF629 RRM2B DYRK4 VANGL1 ARIH2OS
EIF2B5 MTMR12 PDCD2L DHCR7 PRICKLE4 CPNE2 NOL4L NFIC MAP2K7 ZNF223 KPNA4 PBRM1 ARHGEF18 NAP1L4 ZNF180 MCM6 SEMA3A FBXO32 ELP1 PLXNB3 CAND1 DNAJA2 PRR14 SOCS5 SAFB2
USP45 ATP2A2 MAPKAPK5 OSBP2 PLXNB1 COX4I1 MED1 MPC2 NOMO1 SLC38A1 SBNO2 ANO7 MRPS30 H2BC4 JADE2 TXNRD2 WHR1 SLC35A5 PELI1 MTCH2 PRSS12 BCCIP SEPSECS CEP295 STRAP
NUP35 TMEM74B BCKDK CENPW GOLGA7B H2AC4 ATOH8 ADCY6 AMN1 TRMT11 MATK PRIM2 CDIPT UBE2Q2P16 ODF2 SUMF2 EXOC3L4 DIS3L2 PAN3 MRPL58 ATP5MK SNAPC3 FBXO34 VPS29 TCTN3
DCTN3 TMEM192 SLC44A3 TBC1D17 IL17RC SLC16A13 NSG2 CDCP2 MBIP RPEL1 ZNF394 CASC3 SDK1 ZNFX1 MDH1B YJU2 PIR ESS2 UBR3 NSUN3 DROSHA PTPRU TIMM10B TMCC3 FHIP2B
CIB4 TMEM267 WDR59 C1orf53 TESK2 PDXDC1 STX2 ZNF320 EIF3F WRNIP1 DYNC2I2 EVA1B ALPL APBB2 RNF103 FBXL14 FEM1B KLF13 MTSS2 TMEM79 FRYL MAN2A1 RIN2 EPHA1 NEU4
RPL10A RB1CC1 FUBP3 GON4L PRKCI ANP32E CLTA FZR1 ZNF382 ANAPC11 ATP6V1G2-DDX39B PHIP TACC1 ZSWIM6 REPIN1 PAAT EHD1 ZKSCAN5 IGLV1-36 PUM2 TRMT61B ZNF443 MERTK NBN NAP1L1
HYAL2 MICB APOC3 RTTN PPP3CB SLC13A5 AMFR ZNF644 NGRN UTP3 DDX6 GMPPA PPM1M ZFP69B NSL1 FRRS1 GAL3ST1 KIFBP DNPEP PXK PSMB1 IQGAP3 CEP104 PDE8A MED6
PROX1 STIL ZCWPW1 TBR1 SLC51A SLC35G6 TIMM8B MPLKIP CST3 ZNF219 TAOK2 PCSK1 IRF2 TMEM116 TOMM7 WRAP73 GATD3 CCDC42 SLFNL1 EPB41L4B COPS7A PA2G4 RBM15 RPN2 POLD3
PPRC1 CPLANE2 SPATS2L SIPA1L1 CHMP2A GKAP1 C17orf58 EPRS1 TMEM208 ST3GAL5 MRPL52 ELP4 CNBD2 ITPR3 NSRP1 ICA1L NPRL2 TRIM65 KIF22 CCDC88A METRN SOAT1 NDUFAB1 COX10 DHX15
A2M ZNF572 CCNL2 TCF12 MBD6 KLHL24 UNC50 SLC43A1 ZHX3 HEMK2 F2 INPP5J USP47 KLF7 PDE4A MRTO4 ZC3HAV1L ROBO4 ATF7IP2 LMAN2L STK16 KAT6B CKS1B EXOC4 NEK4
C8B ZNF514 STAP2 INTS14 SPIRE1 EMC6 SLC10A7 SLC35H1 ACIN1 IFI30 ATG5 TRMT10C TAF9B DNM2 UNC119 CPS1 DUSP6 MAP2K2 ANKRD20A3P SWT1 RBM18 ERGIC3 SAE1 S100P HNRNPDL
COX18 DDX59 CDPF1 DBP TMTC2 FSAF1 EPG5 KLHL26 FNBP1L HAP1 NOP53 MIER3 SNRPN NREP NLE1 ZNF599 FOXJ3 ZNF207 TSC2 SHLD3 DUT MAN2B1 STARD3 CES5A DARS2
S100A2 ZNF576 ARHGEF3 DPM1 KCNIP3 DCUN1D4 LGALS8 RNF123 EXOSC5 PRRT1 SLC6A4 HELLS PNPLA4 G6PC3 PPP6C CBLL1 DNLZ CHMP4B DRC8 PRR5 ZNF398 KLHL8 SPIRE2 C1orf174 B9D1
KIRREL3 CCDC63 KIF9 TANC1 AIP TIGD3 SCN5A KCTD18 FBLN7 CENPP EEF2 SH3BP2 LRAT KIZ GPHRB TGOLN2 MIF4GD B4GALNT1 ARID4A TECPR1 SLC12A9 CORO1A ZNF451 LRRC42 THUMPD2
CPLX2 RFLNA DDX23 FAAP24 KIAA1671 ZNF701 TJP3 FGD4 GTF2F2 ILRUN COL27A1 ZNF497 SLC12A1 MRPS18C ZNF836 TMEM259 APOO SMN1 DLGAP4 DHRS7B GDE1 SYVN1 RAI14 TXLNG CDKN2AIP
H2AC11 ITPRIPL1 HSD3B7 KATNA1 BICD2 NPPB SPACA6 UAP1L1 PRKN USP28 JSRP1 LSM4 BMP1 PCCB PSRC1 GH1 SRSF2 HEMK1 HLA-DQA1 PRKRIP1 SDE2 C11orf68 IL4I1 GRHPR TMEM82
SMYD5 TIMM17A LTBP1 N4BP2L1 ASCC3 SVBP NCOA1 CTR9 LNP1 DRC9 WNT10A FAM204A POLR3B PRDX3 MORF4L1 UTP23 RARA CNTNAP5 AREL1 CATSPERD GLIPR1L1 ALG10B ARL17A ZNG1B RPS15A
LMCD1 ST3GAL1 CIZ1 RNF44 SF3A3 ZNF268 DLG5 ATG16L2 LASP1 ZFP64 KIAA0586 RDH13 MIA3 PIK3R2 NAPG PPFIA3 ITGB1BP1 CSTF3 POLM NFYA CALCA COPS5 LYRM9 CASZ1 TRABD2A
DDX17 IL6R THPO ZC3H11A TMEM167B EIF4E SERTAD2 RAB9A MTLN TINAGL1 ZNF329 ZNF433 MTF2 MRTFA ARIH2 RBL2 SIVA1 ZBTB22 KRTDAP PKD1 GORASP2 NACC2 NPHP3 ZNF619 DPP8
VCPKMT MADCAM1 ZNF277 RPIA RBM24 YAE1 SIRT3 MRPL28 PARL FAM13A CCDC68 ASPSCR1 MTX2 EIF2B4 PDPR WDR6 TACC3 THRAP3 DUS2 PECR UNC93B1 VNN3P RPL24 AGMAT ATE1
PCIF1 TRNP1 MEIG1 ZNF212 MROH8 TRMT112 DUSP9 RAMP1 GPSM3 YTHDF3 IFT81 GON7 USP3 UFM1 DLX6 GCLM RBPMS LRIG1 DPF1 ABCA1 FAM76A PEX19 EFNB1 ZNF850 C6orf47
TRPV2 CCPG1 IPO5 RSRP1 ZFHX3 ARHGEF17 GMEB2 MAU2 VWA8 CNST TSPAN8 ZFP91 MACF1 COMMD3-BMI1 MAST3 KLHDC2 GPNMB NSMCE4A HES1 PTPRN EMC8 TYW1 C1RL GASK1B ATR
TNFRSF8 SLC75A1 TSGA10 TAF4B PDIK1L NUP42 RNF141 L3MBTL4 CCDC85C TOM1L2 ENDOG BICDL1 FAM3C WDR43 CDC73 PHF20 GCSAML CAPZA1 COX6B1 SPNS1 PTPA MTHFR ACAD9 USP22 USPL1
KANSL1L STRA6 TLDC2 POLR2A PRXL2A GHR APOC1 LRIF1 CYFIP2 CCDC57 ARFGEF3 OSBPL11 CEP43 ACOT8 SLC25A40 OSBPL6 ACSS3 ZNF395 EZR LRP12 SHANK2 TOP3A ATP13A4 PFN4 COPZ1
PLEKHA7 RPAP1 EID1 DOK4 ZNF28 SGPL1 PLCH1 LTBP3 GEMIN5 ERGIC2 NKAIN1 RAB5IF POLR2M ENTPD2 ZNF594 MVB12A VPS33B C6orf52 UBOX5 CUX1 AIMP1 MRNIP REEP5 PARPBP HSP90AA1
HECTD1 CCDC192 FEM1A PMF1 ADAM9 PCTP GPN3 EIF5A DECR1 NMT1 TMEM129 TPK1 SMAD6 TSPOAP1 HCFC1R1 USP15 PRRC2C SEC22C ST6GALNAC2 KAT2B DDX51 ALDH3B1 PHF19 SLTM ABCA4
ACTA2 AGFG1 ITFG2 RNF8 ZNF852 BAZ2A RPL27 PRXL2C SNRNP27 RAB7A TUBGCP2 KLC1 PUS7 C1QTNF1 BBLN ANKRD36 ABTB1 USP2 GNS CHCHD2 GTPBP3 TRPC3 NAA20 ARL4A SRBD1
OGDH NDUFC1 GRINA YPEL3 SNX25 GPR160 NICN1 PCYT1A RPL31 FOSL2 NVL FRAT2 SDF2 FNTB NDUFAF2 ABHD16A YY1 PAXIP1 NRDC YIPF7 TMEM201 SGTA TRAM2 DDIT4 SCGB1C2
LEKR1 RNASEK-C17orf49 BRI3 RPL18A RPS15 PACRG EXT1 MPIG6B TENT4B POFUT3 FGGY AFF1 C5orf22 PDF SPOUT1 ADD3 B4GALT6 UBE2C MAPK7 RPLP0 IGLV1-47 ZNF878 H2BC18 MAPK6 SAMD4B
NMRAL1 TRIM39 GRK5 ZNF780A ATXN3 LIN54 SDK2 IL23A KLHL27 ANO8 RNF111 DSTYK CDKN2A GRM1 MED25 CRYZL1 WDR7 CIMIP6 MRPS16 AFG1L PRKD3 GRAMD1C TEDC1 LARS2 STXBP1
LMO4 NBPF12 MAPK8 CRPPA UGP2 C5orf63 TZMP1 PRSS48 FKBP1B ELF1 MID1IP1 LIN52 VGLL4 PRRT1B TGFBI CSKMT PI4K2A ZMYND10 NUP107 DNAJC21 ZC3H4 MCRS1 DLL1 ANKRD40 RBM26
CDV3 RPS27 FER GTPBP10 MGST3 RRP1B AURKA ABCD4 TPD52L1 EHMT1 WIPF2 HSPE1 MYH7 FOXD1 SPEG TRIM52 SULF2 PODXL2 KLRG1 SNUPN MRPL12 MED12L NUBP1 LDHD CLINT1
HPS4 ALOXE3 TTI1 DUSP19 NUP155 POC1A ZNF620 CRIP1 C19orf73 YEATS4 MED29 HNRNPU AJM1 SERBP1 BIRC5 ZNF175 SUSD3 ZFP91-CNTF ZDHHC18 DCTN2 RHCG VEZT CASP8 ZC3H18 ACTN3
VAMP7 LONRF1 RWDD1 JUNB HMGXB3 DDX3Y TTC6 ACYP2 WDCP TRIM74 FBXO36 DMXL1 RNF183 GNL1 SYT7 ANTKMT CUL4B ABCC6 MCCC2 EPO PPM1N POLR1D NDUFB7 GSTA4 MCFD2
RBMX2 NUDT6 STN1 R3HCC1 CLK3 CEBPG GRM2 ENC1 COL1A1 FMC1 MACROH2A1 STUB1 NDUFS7 PSEN2 INTS9 PTK2 ZBTB48 PIH1D2 PRKAB1 MRPL30 MDK UBB FYN CCT4 PRND
PRRC1 EPS8L1 PELI3 CHTOP EHBP1 ANKRD18A IMPG1 PELP1 HNRNPH2 MARF1 ITIH3 THTPA LCMT2 B3GNT7 TFPI APBA1 RCC2 ZNF695 RIT1 COMMD2 ACBD4 SMC1A STOML1 RHOB PCGF5
DNAH10 IDH1 ZNF76 BRAP MANEAL RPL13A FBXW5 KBTBD4 MRPL44 RNF207 GRK6 KMT5B FAM91A1 NIPA1 GFOD1 CIAO2A MTERF1 XPNPEP1 TNFAIP8 CD151 COX16 HVCN1 FOXK2 ZNF136 KLLN
SLC35A2 TMEM94 BCL9L FBXO6 MYO18A KAT14 ATF6 TMEM186 DHRS1 BNIP3 CDC37 BBS1 MCUR1 HS3ST5 DPH1 TCAF1 TRABD2B CSTF2T ZMYM4 PHF8 ZNF764 MLH3 MT1A BMP4 XRCC5
DGLUCY SLC25A1 SYMPK PSMD6 PRORP ENKUR FAM111B FCHO1 HNRNPL LETM1 TMED2 ZNF343 PIERCE1 SH3TC1 PRKCE SYPL1 CYP2R1 FOXRED1 ARHGDIA CCT8 RPL23A SLC39A13 NIBAN2 SLC11A2 ZC3H6
CENPQ SLC9D1 SPOPL GET1 PPP2R3B NPAT KCNK12 EMSY KCTD3 PIGV ZNF169 RPS19BP1 FRMD6 PVR RAD17 FBXL13 MED19 BIRC2 RBM47 SARAF RAD21 TSC22D2 PRELID1 NDUFA11 TEAD1
SLC27A4 SURF1 HNRNPH1 C2orf72 ERCC3 TRIB3 ACTN4 ZNF202 POLK LIM2 GBX2 KLHL22 EFHC1 SULT1A2 MRPL36 ZNF195 IFT22 EEF1AKMT4-ECE2 SLC23A1 SRD5A3 CENPS-CORT GPR35 EEF1AKMT2 IRF3 SPTLC1
CHD1 MCAM RINT1 TUBGCP6 TGFBR2 RNASEK MAP3K7 RPS2 EXOC3L1 CHURC1 CDH24 IRX3 UBE4A BBS10 COQ8A UGDH ATG3 BCAT2 AADAT METTL25B NUF2 ARHGEF40 ACAP2 DCK MRPL46
S1PR2 PDE7A DHX36 KCP IL17RD ENOSF1 MRPS21 CCNYL1 DIDO1 BLOC1S1 TCF4 RPH3A PPIF ANKRD13C EDF1 IFT70A C2orf69 FERRY3 TARBP2 APOBEC3C RANBP2 CYB5R1 TAF5 ZNF740 CXCL12
NIPA2 FH ZNF524 BEND6 CCDC126 NUDT9 GINS1 TESMIN MRAS TPT1 TRIM35 METTL3 APPL2 RXRB HM13 CNKSR3 HDAC7 SMIM7 PDE6D ATF1 RFX2 FKBP1A ITIH2 QKI ARID3B
INO80C PPCS RTF2 CCDC174 CDK18 KBTBD3 TECPR2 ZFAND6 TRIM47 NUDC MEIS1 CRADD ZNF275 IQGAP2 LRPPRC WASHC2A GPSM2 RPL7L1 NOL12 ZNF787 TATDN1 CSNK2A2 FGFR1 ANKIB1 SLC27A2
C16orf46 HSD17B6 ZNF891 TBCK LEPR THOC3 BUB1 CHD1L ZNF48 GSK3A MAPK11 MAPDA PLD6 CFAP410 ZBED5 MARCHF10 TTC28 WNK2 CFAP298 MOGAT1 FBXL20 MARK1 BAG5 STOML2 ZBTB41
SESTD1 SLC35F1 TIPE2 TNFSF12 CBLN2 ADAM22 CIAO2B TRMT5 ZRANB2 LIMK1 GRK3 NFATC3 DMPK ZNF322 RNF25 ZNF250 SCRN2 BNIP3L CARM1 SMURF2 BPHL SYF2 PDE9A BRI3BP SMC4
ARL14EP GPCPD1 INO80B-WBP1 SMIM10L1 UGT2B4 CABLES1 MBTPS2 PCNX4 TENT5A GGNBP2 PPP1R3E STXBP2 RPS11 XKR6 VPS51 TPR FRS3 BCL2 DLX4 ZNF324 KHK ATF7-NPFF TEX10 HOXB5 MFAP2
EML2 SLC25A26 PNPLA7 LGMN CYP2J2 HPX C5AR1 PHPT1 MAGED1 CASP4 GPR3 ARHGAP26 PRDX2 ARHGEF2 LBHD1 INHBA TIPARP SMYD4 NLRX1 SLC37A3 CHUK RBSN HAUS8 RBM12 ISOC1
RPL28 CA13 PPP1R11 ESPL1 SLC7A7 SDHAF3 UBE2N HAUS1 L3MBTL2 TDRKH WDFY1 ASPHD2 OGFR HPS6 BMPR2 CCDC32 CYREN HAGH PRR3 HOOK2 PAN2 FHL2 WIPI2 SRRM2 C18orf54
AARSD1 ARL6IP5 ZNF675 SYT1 TGIF1 FASTKD5 BCAP29 ANKRD16 FBXW9 ELOVL2 SEC63 GRPEL2 DCTN6 CALML4 TRIP11 CTSA DEPDC7 SLC2A14 PLSCR4 SEZ6 RABEP1 KLHL17 CELSR2 CYRIB OGG1
EXOC2 EXOC5 TSPAN10 CBX4 PDCD11 DISC1 BORCS8 PCED1A EIF3G ING4 CFAP298-TCP10L ZMYND8 SUCO NUP133 RRAGA LRRC36 TRAPPC2 POP5 CAPS2 TRGV2 SRSF5 SNX11 SLC35B1 NDUFB3 MAP3K21
HACD3 METTL1 FTO MRPL20 MZF1 ITGA6 MEAF6 ABTB3 ATP1A1 SNX5 TIMM8A CAPRIN1 VARS1 GAA RNF167 SLC68A1 R3HDM1 NAGK LRRC40 SAMD8 ACSL3 RAB29 SPIN4 SLC38A10 TP53TG5
PPT1 ATG4B SCMH1 RABL6 CCNE1 RGS2 JMJD7 PSME4 PPP2R5A TXNL1 MICU1 RGS5 ZFP90 HADHB PPM1B QTRT2 ARID2 CKAP2 GTPBP4 PAH MICOS10-NBL1 SPEF2 SMAGP CLDN23 EVI5
SIRT6 STEEP1 ANKRD27 STXBP4 EMC1 MAP4K1 DNAH11 WDR1 CMTM8 LMO7 TLL2 CACNB3 UNC13A RAP2C SCN1A JMJD4 BLOC1S5 DLGAP5 DPP9 SLC17A5 HDDC3 COQ9 IFT38 DENND2B PLEKHB2
CRTC1 HMGXB4 SERPINE1 SLC38A5 TBK1 TPD52 SLC29A2 CPEB4 SGMS1 SEC13 ASB3 LRP3 PAPSS1 SERINC3 CENPF TMEM8B GPR137 NCAPH RTEL1-TNFRSF6B ASTE1 TPM1 CCDC149 SNRPD2 C1orf52 MRPS12
CDC37L1 AEN ALKBH3 CLDN16 ZNF256 SPAG4 MATN1 AIDA GPATCH11 VAV3 BACH2 H1-10 PHF3 HDAC4 MNAT1 EXTL2 FANCB CEPT1 CDC14B PLEKHG6 TLE5 WDR89 SPRED1 MAST1 TYW3
EXOSC7 PLK1 CHCHD1 ARMH3 HUS1 DNAJC1 COA3 LAD1 F2RL1 THOC7 ZC2HC1C GBA1 MEA1 PARP1 ZFP69 BCAS1 TPRKB USP42 ZDHHC12 TRIM23 DIMT1 SWI5 SCP2 TMEM42 RBIS
CCZ1B BEND3 BICRAL PLD3 ADRM1 HOXA4 SNRNP35 TTC9C MCM3AP TEN1 RPL22L1 PDIA6 NCOA2 MIS18BP1 SLC39A9 UBAC2 ID2 HSPA1B LCMT1 CCDC186 SNX17 CDAN1 CRAT IER5 APOBEC3B
YPEL5 E2F8 AKAP1 SS18 FAH UBE2F-SCLY HACD2 UBL5 RFPL2 RAD52 ZNF518A MAPK3 GNPAT NUP188 TRPC4AP RUFY4 PABPC1 FOXO3 SOS1 PDZD11 FAU DAZAP1 LARP7 CNN2 CSTPP1
PKD2 ATP6V0A4 TRIM46 PIGN PPP4R3A EIF3K CDS2 TBC1D15 ELAC1 DHX33 DPY19L4 SLC22A31 ZNF106 RBM17 DERL2 ATP5PF FDFT1 SREK1IP1 DLL4 MSI2 RNF121 USP49 P2RX6 JOSD2 PHKB
TMEM63B SMIM13 ZNF664 CLDN7 ASRGL1 GCA CEP44 ADSS1 TMEM230 ELAVL2 ZNF554 PKD2L2 SEMA4C ZNF217 GGH ZNF84 SNURF EIF3M CALD1 MAP3K15 FOXN2 RPS7 EVA1A ADAP2 ATAD3A
SCD CHMP2B DENND4B SLC4A11 SLC17A6 COPRS SOX6 RIOK2 STARD9 HTR5A SPATA33 HOMEZ OPA1 PDE2A ZNF286A MLXIPL PLEKHA3 NCOR2 SQLE B4GALT3 PRRT3 EBAG9 SRCAP TRAM1 VPS13D
NLRP14 TNRC6A MYO1E CDK11B KCNJ4 NABP2 TMEM87A DLG1 RNF217 ARAP1 CBFA2T2 SRCIN1 CCDC34 FAM162A FOXO6 SP140L STX3 CLN5 ARL6IP6 MSTO1 LTBR RPL26 RNGTT EFNA1 PYCR2
SLIRP DNPH1 MLNR MMP15 PDCD2 TRIM45 TELO2 FRMD5 PUS1 ASL RXRA MNT ZNF557 TMEM69 PKN3 TGFA CASP3 FAXC SETD1A CLDN14 TRIM24 INKA1 GOLGA8B ETFDH FOXJ1
CDK9 ISCU KIAA1958 GARNL3 BIN3 GLI4 HYCC2 PTMS NBPF3 PURG ARF1 ATXN2L NXN TAF1B CLSTN3 PPT2 PRKG1 GALNT12 PXT1 HPCAL4 TSFM WTAP TADA3 RUSF1 GNAI3
SF3B4 GTF2F1 LRRC1 ATF5 POMP MAPK9 PRR14L UVSSA FAM86C1P NME1 NEK11 ERBIN OS9 GCNT3 POU4F1 FARP2 PIP4P1 TRIO VPS13B JAK3 MEIS2 CMC4 ZNF385A SSTR5 LYAR
TPD52L2 RALB GNAQ ZBED11 RIC8A TEX48 GJA1 THUMPD3 ERGIC1 DEDD2 KLHL42 PHLPP2 TRIP12 EFCAB7 DNM3 SLC1A5 F12 CHEK1 C19orf47 SMARCD2 SERPINA6 KNTC1 SIPA1L3 OSGIN1 GTF3C5
RGMB WDR24 APEX1 ABHD14A GPX1 JARID2 SETD9 PALS1 MINDY3 PIGC LRRC15 POTEF VPS54 YTHDC1 ARF4 RBL1 CNPPD1 USP32 RAN AKAIN1 RINL API5 ASS1 WIPI1 CCDC6
TSPAN14 TMEM62 PEDS1 NFS1 MAP4K4 RND3 DEPTOR TAB1 CR2 ZNF792 ZNF260 TSG101 GALK2 PRADC1 TSACC RMI2 FAM219A CFAP69 IL1RAPL2 TBC1D8 P4HB REG4 ALDOC RPL37A NET1
OMA1 BCL3 PNMA1 SVOP PCBP4 HEXA SATB2 MFSD12 USHBP1 GTF2E2 MRPS14 AGAP3 YBEY CCT2 FBLN1 SUDS3 ANAPC13 EOLA1 MED21 TAB3 RAD51AP1 YIF1B PTDSS1 KDM1A SRP68
ADORA2A RNFT2 UPF1 PARP2 TNNI3 EXTL1 MAP3K10 TGM2 ASCC1 SPPL3 MT1F ELP3 C1D FAM228B GLDC RPS19 ECE2 RAD23B FBXO17 DMAC2L CENPBD1P RAP1B CYCS NUDT4 NUP58
GPRIN1 ARID3A ITPRIP PAFAH1B1 NDUFS6 RMND1 MGRN1 KLHL5 SLC6A12 CHMP7 PRDX6 ANKRD34A LACTB2 HMGCR ISYNA1 ATL1 ZNF556 TTC23L TRMT10B NOSIP ZBTB9 PANK1 CCDC82 WDR90 GTF2E1
EFEMP2 CFAP61 PSMC5 ID3 EXOC7 ATP8B2 MGAT5 FMR1 LRR1 TUBB2A GNG5 ZNF444 TMEM68 DNM1L RAMAC STK36 MAN2A2 PHACTR4 DAW1 IBA57 HMOX1 MICOS13 TEX2 SPG7 OSBPL7
GLYR1 ZNF181 CD164 TRIM37 RLF ADHFE1 IFRD2 SLC25A36 AOC2 RPS18 GPX3 RPRM BCAR3 CALB2 TLCD3B CSRP1 GPANK1 IER3IP1 RNF34 ZNF816 CAMK2G RIPK4 METTL15 ECHDC2 KLHDC9
MAGOHB ZNF783 RGPD8 ZNF646 DAB1 ZNF561 GCSH HACL1 ARPC4 SNRPA MARS2 NPL AGO2 DGKZ DCLRE1C AQP6 CEP57 POU2F1 PPP4R3B WDR53 MGME1 TTL ZNF563 CISD3 PRLR
SLC5A3 ULBP3 NOP10 NCOA3 TENT2 TMEM141 SLC35A3 KAT8 LONP1 AK2 ZNF24 CYTH2 RIBC1 CIRBP NRBP1 ZKSCAN4 MTREX SLC13A3 DDX18 TSKU TDG NUDT4B DACH1 LGALS1 VMAC
TOR1B CFAP90 OSBPL3 ZNF432 PRMT5 CCR10 NPAS1 DDOST SEC11A DDX10 AKAP10 POGLUT2 FZD9 DNAJC8 ZNF765 COA5 MZT2A ASMTL RAB2A CWC15 TRAPPC6B WHAMM TP53BP2 COQ8B EBNA1BP2
SPPL2A ZSWIM8 RTN4RL2 CKMT2 PABIR1 ZNF484 GUF1 MED8 ZCCHC8 DGUOK PEX11G NUDT5 EDC3 RBCK1 DDX60L RAD54L ALKBH7 SALL1 TARBP1 FXYD3 KLHL7 ZNF770 SAYSD1 PIMREG MYC
PLAAT1 PPA2 TAF8 SCUBE1 PLPPR1 NCAPG2 GATAD2A ZPR1 ZNF621 ERCC6L2 GPR155 FRA10AC1 TAFA2 ATP13A1 ODAD4 MARCHF8 PHACTR2 VDAC2 SF3B5 INSYN1 PDZD2 DYNLL1 IFNGR1 SPAG7 PYCR1
IZUMO4 EXOSC8 B3GLCT ORC3 KXD1 PICALM SELL NOC4L MYBPHL ALB ANXA3 F7 TMEM127 MYO1A ZC3H15 TMA7 RAB3GAP2 MRPL4 KLHDC4 RCC1L SEPTIN8 ECI1 RAD23A FRY SLCO2B1
SECISBP2L DDX52 C2CD4A CANT1 H1-2 CYP2D6 URB2 KDM5B ACTN2 MCOLN1 SLC2A10 THAP4 VPS36 SLC26A11 MAP3K9 SMARCE1 PAK1IP1 CRX MINPP1 NBPF15 IL18R1 PCM1 POLDIP3 OBSL1 BZW1
LMF2 PLEKHJ1 U2AF2 RNF19B ZMYM6 TOMM22 MPHOSPH10 PRIMPOL RNASE4 ACADM ABLIM2 ERLIN2 MAPK14 CRYL1 SYCP2 LRFN2 IER2 CHKB-CPT1B SAMTOR LTB4R2 TRAPPC8 MCU SCAF1 TTLL12 DNAJC2
RBM45 BCL2L11 MOCS3 PLK2 APOA4 MRPS23 SLC2A13 TCERG1 E2F2 EPCAM POLN UNC80 CREBL2 LYPD5 CEBPZ FAM171A2 UBXN11 ERCC5 CTXN2 NOP9 NCMAP SLC39A11 C8orf76 CALR FIGNL1
LPIN3 NUDT3 RAB13 CD300LG METTL9 RPS10 RPA2 CACNA1A SERPINA11 VPS37D ZNF473 STIM1 SOCS6 UTP14A MYH9 C2CD5 LMF1 NFYB UBFD1 PDIA3 DTD1 RHPN2 KBTBD2 CARD19 MXD3
CEP76 EDRF1 SASH1 HSPA1A MCM8 VAMP4 FDX2 ALDH1B1 PKP3 PSMA7 TMCC2 GMNN OTUB1 SH3YL1 C12orf57 UBTF HACD1 AK7 AGT TRMT2A CORO7 TRGV3 ADCY9 ANKAR FBXW8
MICU2 TAX1BP1 SUPT4H1 MAN2C1 RAB17 FA2H DAO FLOT1 CNTNAP1 ZBTB21 PRMT1 RTN4 DCUN1D2 ARHGAP15 CCNC PIP4K2A KIF15 MTCP1 ALKBH2 HMGN4 SLC4A8 RIN3 ITGB5 TIMMDC1 TSC22D4
ZGRF1 AKIRIN2 STIMATE RMDN3 ARHGEF37 ZNF706 FBXO11 FAABTP CHCHD7 NUS1 TMBIM6 ARHGAP21 COMMD6 PTP4A1 TNKS VIL1 ZNF784 PLA2G4D TARS1 TRAPPC3 ZNF148 SLC66A3 ZNF133 FAM20B KRT10-AS1
HEYL SLC2A9 COP1 PRDX5 APBA3 FADS1 ITGB7 TEC KRIT1 DUS1L TIPIN NUAK2 SLC25A23 MRPS31 GPHA2 ZSCAN10 ZFR MAPK13 ZNF519 METTL6 BUB1B NUP50 CDK5R1 HJV CCNI
TTC5 KIF13A ADGRG1 TBL3 AP1M1 DNAJC16 CABLES2 POLR2H HOOK1 GPR173 NDC80 AAAS BTG1 DYNLRB2 SOAT2 PEMT ZNF16 UBE2J1 RBPJ UBE2Q1 MSANTD2 CHCHD4 ZNF574 ACAD11 ZIM2
C9 FBXO15 PEX13 FAM193B MLLT1 SCAMP2 RPL18 SHLD1 SDHC RBBP9 LANCL1 STK26 TBPL1 PTK7 ACBD6 FIZ1 MIB1 HBS1L TEPSIN ATP6V1C1 NRTN SYT12 ABR SAMD4A TSHZ2
RPRD2 FOXRED2 WASHC5 NIPAL1 ATP6V1G2 AKIP1 PIPOX ISY1 PRKCA STAT3 STX16 PRDM2 PCID2 CETN3 TRAPPC6A TRAPPC10 ARTN RUBCN CNIH1 SURF2 TOMM40 LSAMP TREX1 SOD2 NCBP2
PSME3IP1 MGAT5B NME4 SAAL1 HDAC2 PRP4K MCRIP2 STXBP5L HPS1 ANKRD52 DDR1 CDKL1 CCDC112 DNAJC18 LTV1 FUZ SLC9A5 LMAN2 MOGAT3 DHX32 CTDNEP1 WFDC3 TLCD2 ANKRD36C C19orf44
ADAM10 PERP DNAH7 SRARP PLPPR2 PROCR COMMD1 ODC1 TBCB SNRNP70 GRIN1 IFT56 UPF3A SPCS2 MRPL15 APOL1 DNAJC19 RCN1 CDC42EP4 FAM227B PET117 RHBDD3 MCM2 KMT2D PANK2
APOE DISP2 HSPBP1 ABCA7 CHD2 TNFRSF10C DENND6B GTPBP1 IGF2 ACTL6B BROX RCOR3 PIK3R4 TSPYL2 RPA3 BRSK2 UGGT1 SLC25A42 TC2N ZNF155 FBF1 CHST10 MIDN IFT70B PLEKHA8
TRIP4 CEP19 HLF NAF1 FPGS STC2 CSNK1G3 VTA1 PJVK RUMY1 GCLC ZYX PINK1 PRKAR1A RITA1 RNF114 ZNF491 GNB2 ZBTB45 STMP1 SUPT3H NYAP1 NDUFA5 RPL13 NDUFAF1
SMARCAL1 PBX1 EPHA2 MEX3C CTDSP2 RNH1 ZNF844 MPP7 ZNF768 DUSP1 ZNF865 PMP22 MIER2 AXDND1 NHLRC3 CCDC124 WDR33 TASOR2 H6PD SYNCRIP LDHA EXOSC3 KIF2A TMEM70 PDK2
ZNF674 PTHLH CAMTA1 LRRC8E DIO1 PAM16 CSNK1D METTL2A CITED2 EFCAB12 SLC7A1 NAB1 USP4 TADA1 MED27 SNTB2 MAZ RPL7A YIPF6 MMP28 NALF2 LEMD3 ERC1 SYT8 TOR1A
STK11IP POLL DARS1 TMCO6 BATF2 PTGES2 TMEM126A KIF18A RAP1GDS1 XPO6 FAM120C AK6 CARF XKR8 SYNM SCAMP3 SRXN1 KLHL18 SAP30L PRDX4 CENPT PSMC2 KATNIP COMTD1 RAP1GAP2
ABLIM3 RFC4 MED22 PRPF40B CACNG2 DBF4B MFAP3L DVL3 ARB2A TMEM150B NKTR CAMKMT MUTYH SAR1B WWOX RUVBL1 ARFGAP2 RAB14 STAT1 UBXN2B TAP1 DNAJB12 FSD1 BLTP3A RPGRIP1
CEMIP ICAM1 CCNT1 VPS33A CYP46A1 CENPO NPHP1 XPO5 AFG2B PBLD MSH6 SH3GL1 LLGL2 TMEM184A SERPINF1 ATMIN EXOSC10 OXTR APOL2 RBM7 MANEA TUFT1 HSPA8 METTL17 MUSTN1
